# sudden infant death syndrome

Organism: Mus musculus
Source: Alliance of Genome Resources disease annotations
Evidence codes: IEA electronic annotation; TAS traceable author statement

A syndrome that is characterized by the sudden death of an infant that is not predicted by medical history and remains unexplained after a thorough forensic autopsy and detailed death scene investigation.

Associated genes (6):
- Scn5a (sodium channel, voltage-gated, type V, alpha): implicated via orthology, IEA based on SCN5A (Hsa)
- Slc6a4 (solute carrier family 6 (neurotransmitter transporter, serotonin), member 4): implicated, TAS (Slc6a4<tm1(cre)Xz>) PMID:19646988
- Snta1 (syntrophin, acidic 1): implicated via orthology, IEA based on SNTA1 (Hsa)
- Tspyl1 (testis-specific protein, Y-encoded-like 1): implicated via orthology, IEA based on TSPYL1 (Hsa)
- Vegfa (vascular endothelial growth factor A): marker via orthology, IEA based on VEGFA (Hsa)
- Vhl (von Hippel-Lindau tumor suppressor): implicated, TAS (Vhl<tm1Jae>) PMID:22977222

Identifier: DOID:9007
Synonyms: cot death; cot deaths; crib death; SID; SIDS; sudden death of nonspecific cause in infancy
Parent terms: is a syndrome; is a Infant Death; is a Sudden Death
